Organism: Homo sapiens
Source: Harmonizome dataset TISSUES Text-mining Tissue Protein Expression Evidence Scores (part 1 of 2)
Set type: tissue
Association: protein-tissue associations from automated text-mining of biomedical literature
Measurement: association by text-mining

Genes (4920):
TYR, IVL, FLG, MITF, ADAMTS2, LORICRIN, KRT14, KRT10, DSG1, PLAT, TYRP1, TP53, DSG3, KRT1, ASPSCR1, KRT16, CD4, MC1R, TGM1, IL1A, COL17A1, KRT5, MLANA, CRP, TNF,
CDH1, FN1, DCT, COL7A1, ICAM1, FGF7, TGFB1, EGFR, KRT15, PMEL, ALB, PCNA, IFNB1, INS, IL1B, DSP, IL6, SLC6A4, HRAS, CD207, PTCH1, F2, NOTCH1, CDSN, POMC,
KLK7, S100A7, CDKN2A, KRT17, MMP9, SPINK5, CASP14, MMP1, COMT, BCHE, CD34, KRT81, JUN, CLEC2A, GOLPH3, MGAM, KITLG, KRT86, MYO5A, FGF2, AKT1, CSF2, KLK5, CAMP, MLPH,
DSC1, APOE, CXCL8, PTGS2, SOX10, SHH, ODC1, JUP, TCHH, RAB27A, VDR, ATP12A, TSKU, ATP4A, ABCA12, IGF1, NOTUM, BDNF, KRT8, CCL17, CD44, S100B, KLK3, DNAH8, KRT7,
CDKN1A, CD68, NGF, CASP3, ENO2, KRT2, SOD2, CD86, CD79A, DEFB4A, NHS, CCL27, MMP2, TGM3, KRT13, KRT9, CCND1, ALPP, DSC3, TRPV3, FOS, PPL, KRT4, LYZ, MARK3,
S100A9, CXCL1, NBAS, AMACR, ALPG, ALPL, HTR2A, CCL2, TNFRSF1B, CXCL10, PKP1, ITGA6, AR, TSLP, OCA2, PAX3, S100A8, CAT, TNC, TAC1, DRD4, NPS, KRTAP11-1, ITGA2, CARS1,
ERBB2, KRT20, KRT6A, MAPK1IP1L, ACHE, CALCA, DSC2, FGFR2, CCL20, CD1A, HBEGF, AQP3, CRABP2, GJA1, SP6, TGFB2, DSG4, PRRC2A, HOXC13, CDK4, PLG, SMUG1, IL10, TLR2, STAT3,
SFN, EDNRB, BAX, DRD2, GLB1, ACE, MKI67, CSTA, SPRR1B, ACP3, FGF1, GLI1, EDN3, CYP2D7, TBX1, BMP4, DSG2, HBA2, CYP2D6, AREG, ETV3, CD83, GJB2, LAMA3, CD40,
F2RL1, ASRGL1, ALOX12B, VEGFA, FTH1, FOXD3, ESR1, HLA-C, THY1, HSPA4, DNTT, SLC24A5, FERMT1, LAMB3, MRS2, TP63, TSPO, NDUFS7, IL2, NF1, CSN1S1, HTR3A, FOSB, GBA1, LRP5,
IL1RN, NOVA2, BNC1, FASLG, MAOA, NGFR, CMAS, SRC, ADSL, HACL2, RNASE7, MMP3, IFNA1, TIMP1, GJB3, PPAN, CD80, KLK6, CAPS2, KRAS, HLA-B, PTH, ALOXE3, IMPACT, NDUFB8,
PTHLH, SLITRK1, RB1, TRPV1, LEP, ITGB1, PTEN, NRAS, CDK2, GJB6, FTL, CD1C, PLAU, FOXN1, ITGB4, BSN, GLI2, SMO, SRMS, CRLF1, GUSB, MRPL49, F3, NES, GSTA1,
LAMC2, LEF1, TERT, TLR4, NCAM1, SCEL, KRT31, CALM1, NDUFS4, MMP8, GSTA4, AHR, IL4, ATP2C1, SMAD2, MGP, FLNA, HLA-A, MARK2, KRT19, GSTA3, CLDN1, GOT2, GSTA2, HBA1,
ATG4C, RAB38, CYP1A1, GPX1, TF, NIPAL4, TGFB3, DRD3, LGALS7B, KRT71, FSCN1, CCR6, GRHL3, DCXR, CALM3, PPIG, CXCL9, CALM2, MTOR, DECR1, DST, FLG2, IL31, SELE, DEFB103B,
STAT1, PPARD, CARD17P, ZHX2, MAPK14, RAC1, FOSL1, GPX5, ANKK1, KLF4, MPO, RARS1, RAC3, LAMB2, LGR5, BCL2, CASP8, STS, XPC, KRT3, SHBG, SLC6A3, ITGAM, CCR5, MDS2,
SDC1, GHRL, GPX4, VIM, MARS1, ATP2A2, IKBKG, LSS, OCLN, TGM5, RDH11, LARS1, RPTN, S100A11, CCL22, GJB4, DDC, ATXN3, IRF6, SPRR3, CLDN7, HMOX1, SEBOX, POLI, S100A2,
RBP2, MAF, BCL2L1, KRT6B, SIK1, CXCR2, BBS2, LAMP3, FGF10, MMP13, PADI1, CCR7, TLR3, LY96, OR10K2, AVPR2, MYDGF, NFKBIA, LOX, S100A3, LPP, TGFBR2, SPINK9, CDH2, KRT35,
KRT18, CRH, ITGA3, TMC8, KRTDAP, FMR1, ASIP, NME1-NME2, PARP1, OAT, MAPK8, MMP14, PRL, CD36, F8, LRIG1, ATN1, KRT75, TRPM1, ANXA5, STYK1, XPA, SERPINA2, EVPL, OPRM1,
TNFRSF1A, NOG, PNP, SMAD4, B3GAT1, KRT72, CXCR3, CTNNB1, VCL, VCAM1, DES, PPARG, EPO, TJP1, BRCA1, HAS3, PER1, AMD1, SCARB2, CTSB, SLC6A2, RNASE2, ELP1, CCL5, NME2,
NID1, CYP27B1, ELANE, TES, MPIG6B, SST, MET, B2M, BMP2K, MB, DEFB103A, PI3, FLCN, CD209, NR3C1, THUMPD1, TFAP2A, MNX1, LGALS3, MDM2, SMNDC1, MSH4, BMP2, FXYD1, BIRC5,
PRF1, HAND1, CCL3, S100A6, PDPN, RAB32, CBS, TFRC, CD200, VWF, CREB1, HGF, CTSC, PPARA, FGD1, SPRR2A, CTSD, TH, SNRPD1, MAOB, EFS, BMI1, OR10R2, HTR1A, MIR211,
ATM, TNFSF10, MMP10, SCARB1, VASP, IL18, JUND, TTR, GOT1, IL2RA, PGRMC1, GADD45A, FGFR1, AQP4, CD58, DTNBP1, TMC6, CD40LG, NFIC, KLK8, HRNR, EDN1, RPTOR, NDUFS2, H3-3B,
H3-3A, KIT, SLURP1, CHGA, LGALS1, ABCB4, TXN, GJB5, ABCG2, CDR1, PDSS2, MAPT, FBF1, NPY, H3-7, TIMP2, CTSV, GFAP, PDSS1, DMKN, SP9, GZMB, ITGAL, MMD, CD1B,
CCL13, PLA2G1B, FGF5, MYB, SMAD3, UBE3A, POU2F3, ACTG1, MIR203A, NFIX, PSMB4, TLR7, SOX2, GSTP1, PTGIS, BPI, CXCL11, PIGY, WNT3A, WASF3, LXN, SLC45A2, IGFBP3, FBL, LGALS4,
AATF, RBBP9, F9, REL, CTSS, SYP, MMP28, MUC5B, VCAN, SULT2A1, HLA-DRB1, CALML5, HCAR2, WNT10A, ERBB3, CTSL, CDKN1B, CD276, HAS2, SRY, MYC, ST14, PIP, PLAAT4, TRPA1,
PRDX5, SMAD7, MIF, GSTM1, MAP9, PPP1R12A, LAX1, CDC42, HSPD1, SOX9, RELA, HHAT, KRT34, PAH, COL6A1, HPS1, PTGER4, KRT38, LCE3C, EDNRA, FBLL1, AGPS, GSR, CER1, SERPINB1,
WNT10B, WDFY2, MCAM, GDNF, PGR, FST, MAPK3, CTRL, ZNF750, TRH, LAP3, CRHR1, KRT12, SLC17A5, SMARCA2, LIG3, HAS1, RAP1GDS1, SPP1, HAL, POU3F2, KRT74, PANX1, SMPD1, MIB1,
KRT85, GPANK1, TSPAN10, CHRD, DDB2, CASP9, NTF3, IGF1R, EDAR, JUNB, DLL1, GAPDH, CDK6, MLX, INPP5J, ALOX15B, MMP7, TRPV4, MMP19, PTMS, EDARADD, MBP, TPH1, A4GALT, DNM2,
SLC67A1, PER2, MCM8, MSX1, UBA52, KMT2A, FRAS1, CD63, EPHA4, RNASEH2A, DEFB1, FRY, OR4F29, MC5R, TNFRSF11A, FCER2, PTPN11, CYP1B1, GGT1, DKK1, HNF4A, PRSS21, ASPRV1, LGALS7, SKI,
GNB3, SERPINB6, KLK14, PROM1, KRT83, KLF10, PDGFB, PLS3, IRX2-DT, NANOG, H2AX, ICAM3, KNG1, HLA-DMA, JAK2, HIF1A, SNAI2, FSCN2, MSX2, CFH, GCH1, NOTCH4, FGA, BTC, PTPRD,
EML1, DNASE1L2, LCE3B, ACTB, ACRV1, SLC12A3, TRIM37, ALDH2, G6PD, HSP90AA1, FSCN3, CYLD, TMBIM6, CASR, CDK1, ILK, GSTT4, CCNB1, SERPINE1, GSTT1, RAB8A, HPGDS, LCE3A, SERPINC1, RPS19,
CD109, IL17A, ANKRD27, ESR2, MNT, HMGB1, MX1, SLC2A1, CLDN4, LYNX1, DAND5, ABHD14A, GPR143, CMPK1, KRT33A, ANXA2, HBD, CORT, PEG10, CD19, E2F4, TLR1, CCHCR1, AMY1C, AMY1B,
CADM1, CYP2C19, HPR, AMY1A, CLEC6A, NOTCH3, PROS1, PHLDA1, CYP26A1, FOXP3, LIPH, SPINK6, TLR9, CMA1, ACCS, CNR1, MIXL1, SLC5A7, BMP7, THBD, LGR6, FES, PIDD1, ERBB4, EED,
MECOM, TFE3, MC4R, IL31RA, OR10K1, GRAP2, PPBPP1, SERPINB2, PRKN, IQCB1, RHO, KAZN, GIT2, FKBP5, FBN1, CCL11, PADI3, GNRH1, NDUFS3, KRT32, OR10T2, SLC25A3, MICA, LYST, IGHV3-30,
NFX1, CHRNA4, OR6B2, SEPTIN3, SOSTDC1, HBB, LVRN, ANXA1, MMP12, BSG, CST6, MTHFR, CTNND1, SYTL2, FGFR3, GFER, SPARC, SP1, DCN, HP, SHKBP1, JAG1, ID1, ETS1, C5AR1,
HECA, TARS1, HPS6, CST7, CCN2, VIP, TPH2, EREG, OVOL1, NTF4, BGLAP, TGDS, CYP1A2, ITGA4, KRT37, FURIN, RBPJ, FLT1, TLR5, SPTLC2, CA2, METTL13, IL20RB, MYD88, PTPN12,
YY1, COG4, GET4, CXCL2, PGF, THBS1, LAMP1, CCL19, MEMO1, HOPX, IL20RA, S100A7A, GCG, EGOT, PTK7, CLEC4C, UGCG, VASN, NCR3, TBP, PHACTR1, WNT1, WNT5A, RDH16, CD6,
ELOVL6, SERPINB13, CDH3, C3, PTPRC, RBP1, LY75, SMARCA4, FBXO17, DPP4, HTRA2, FUT4, ITGAX, F7, KEAP1, NFE2L2, HTR2C, CANX, MCOLN1, CALR, CLNK, CABIN1, KLHL27, SDC2, NRN1,
HLA-E, SPG7, CARS2, GNLY, RGMB, PRSS8, ADH5, SDF4, MED4, UNG, ATF3, TOP3A, DBH, SUB1, CCL21, MLH1, IRF1, BNC2, SARS1, CHRM2, MCM7, PLCG1, KDR, ADAM17, COL1A2,
PIK3C2A, IFNA2, SOCS3, DNMT3B, GAA, FOXO4, GAP43, LTF, ANK1, XRCC6, ZFPM1, PDE5A, DCD, DICER1, PLEC, PTGS1, SOX18, PTCH2, PTPN22, ARPP21, LCN2, GREM2, LATS1, FUS, MPLKIP,
CES1, TGM2, TGFBR1, OR2AT4, ADCY2, PPARGC1B, LHX2, RARG, EPGN, FREM1, ENO1, ERAS, CLIC4, TNFRSF14, S100A4, NOTCH2NLA, SELP, AVP, IL19, IDH2, CXCL12, NOS3, LBR, KCNJ13, LRRK2,
FBXW2, CLEC10A, AAGAB, RNASE3, IFNG, IARS1, AHSG, MED1, MME, FGF4, JMJD6, HCRT, CAV1, ZAN, CLDN6, TACR1, FBXO11, CHEK1, ADAM10, SH3BP5, LCK, GSAP, FYN, CYCS, TIA1,
RAB27B, DAXX, SAR1A, MBD1, WDHD1, MAP2K3, HPS3, ITGAE, MAEA, SIRT1, PAX6, S100A12, ECM1, FLT3, HGS, CCK, CALB2, IL23A, RBM4, MACF1, HRH1, CXCL5, DPT, CEBPD, PER3,
IL22, OMD, USP39, CD151, WNT7A, GHR, NUMB, MTR, LCE5A, TRPM8, CDKN1C, HDAC9, ERCC6L, SPINT1, FLII, PCLAF, HLA-DQB1, HOXB7, HDAC1, KLK11, PLCH2, RXRA, SERPINF2, NECTIN1, PXN,
CDR2, HAND2, CYGB, ZNF10, FUT2, MMP11, GSN, RAP2B, SLPI, HVCN1, ESF1, GRHL1, PCP2, CLEC2B, PPP6R2, NMS, ADRA2A, ERCC2, ECI1, PPP4C, SLC27A4, CD7, CLOCK, IL22RA1, CRYZ,
ADRB2, HRH4, GBP4, FZD6, MUC1, CLEC3A, RFXANK, PRAMEF9, MYRF, TYRO3, ABCB1, LGR4, MSH2, GSK3B, CD69, CLDN11, PAF1, SMTNL1, TRPS1, PKP3, ARHGEF1, DHFR, PYY, H2AC20, CSF3,
H2AC18, H2AC19, CP, GRIK3, MRC1, NAA50, GAN, FA2H, MTSS1, CTSE, STAT6, CCL4, TP73, TEF, ITGA2B, LMNA, IDH1, LUM, PON1, PIK3CA, GNA11, ABCB5, TRIM47, RAB1B, CCR2,
ID2, ALLC, PTAFR, DNMT1, FAIM2, CD59, PCBD1, SPRR1A, SLC18A2, ITGB2, PSIP1, ANXA9, UBC, MED10, CDKN2B, ARF3, CA9, GLI3, NELFCD, NOTCH2, RALA, SSH1, YAP1, KRTAP1-1, TUBA1A,
STX17, NEFH, GNAQ, BRCA2, MALL, FERMT2, CXCR1, MATK, SCN10A, HSD17B1P1, CTSA, S100A10, EDA2R, CA3, CD9, WARS1, KRT25, RPS27A, UBB, IL3, RNGTT, MYG1, LIG1, E2F5, CGA,
EPCAM, LMNB1, ELAVL1, AP3B1, MC2R, SEMA3A, FADD, SRRM1, KDELR1, BMP6, LSM4, TIMP3, GLS2, A1BG, HPRT1, ITPA, RET, OPRK1, XIAP, ADM, IL13, CTLA4, SZRD1, KAT2B, GRIK4,
BANF1, PITX1, CLCN6, GATA3, EPRS1, RETN, APOLD1, IGF2, RICTOR, INSR, CR1, UST, CD5, EGR1, EDA, CDIP1, FXN, HPSE, ASCL1, PDE8B, CHRFAM7A, TECR, SCRN3, FHL1, MYO7A,
IL33, SEPTIN1, CDIPT, RPS6KB1, CLEC11A, HTR1B, EPB41, APOA1, XBP1, TPO, MAPK9, HTR3C, BNIPL, IGLV5-52, ANGPTL6, ITGA5, GADD45G, TMTC1, CFL1, ALDH18A1, SLC27A3, MGST1, F2R, MCM2, HLA-G,
PTGDS, ACKR1, OR2Y1, DCTN1, RACK1, KPRP, IL17C, PGGT1B, ACAP3, USP9X, TOX, SRR, IL1R1, IDS, PDCD4, PIN1, CCNA2, MC3R, TRPV2, HSPA1B, GRM1, FOXJ1, GGT2P, SERPINB3, CCL18,
SIX2, NLE1, ACAN, MBTPS1, ELF3, TOP1, OCM, AMN1, HSPG2, PRIMA1, CA4, PIR, CHEK2, TOM1L1, RASA1, RAI2, P2RX7, PRKAR1A, TLR6, PTOV1, DUSP13B, ARSH, FREM3, BOC, CCL26,
ATP5F1E, MANBA, LDB1, FABP5, HMGCR, FGFBP1, PSD2, AQP5, TMEM132D, BCR, CTBS, ATP11A, LALBA, RNASE1, USF1, IL24, KRT76, ADA, WRNIP1, IL36R, KDM6B, LYPD3, ITGB6, PLIN1, INA,
MRGPRD, MED12, MAGEA3, GNB1, ALK, AIM2, KARS1, SNRNP70, OSMR, CTCF, HSPA1A, BTN2A1, GRP, SIRPA, MS4A2, CYP2B6, ATP6AP1, CCL24, PNMA2, TAP1, GPNMB, NDUFAB1, SERPINH1, TPRG1L, FASN,
DLG1, E2F6, EPN3, SDCBP, TAS2R38, SAA1, TRIM21, DNASE1, VIT, TFEC, MELTF, PYCR1, GCLC, VPS11, TBX3, ALAS1, KLK1, IDO1, HSPA6, NTS, ACSL1, TRAC, LCE2B, SDR16C5, TMEM79,
SNRPD2, ARNT, SIX1, PDYN, RPGRIP1L, PVALB, RELB, HPS5, RIGI, GPR176, EZH2, IKBKB, LONP1, KLK4, CELF4, CASP5, WIF1, ALDH3A2, TFDP1, CD163, CCR3, FOXP2, GNAS, GDF6, FDPS,
PTS, IK, LST1, YBX2, MARK1, KLK12, FABP4, ARHGAP36, C1S, ANKS1A, TRPC4AP, GNA15, GYPA, TFPI, RIPK1, RSPO1, ERVW-1, PDPR, MFGE8, TCF19, ABO, CTTN, MECP2, CHRNA3, SERPINB4,
DKK3, IFNK, KRT33B, ATRN, OGFR, ABCB6, IFT122, YARS1, ADAMTS20, NQO1, IGLV2-8, FREM2, DDIT3, AFP, MCHR1, JAK1, NTSR1, MIR21, SMAD5-AS1, CALB1, PRTN3, GAD2, NPEPPS, OSM, AP1AR,
PRKCH, HLA-DRB4, EDC3, PORCN, ALDH1A3, EN1, KLF5, DYRK1A, CD1D, SOX5, GHRH, DEK, LIG4, GPX8, SHD, MIA, CARD14, EZR, CYP24A1, RBP4, KIF1B, AXIN2, MPZL3, FUT3, VWA3A,
ERCC5, C1orf159, NOS2, CIB1, PALS1, CPSF4, CCL8, TANGO6, LCE1F, TIPE3, UBXN2B, ELN, WIPF2, CD24, RHD, KLHL17, MAD2L2, COASY, ARPC3, CSF1R, GAK, PIAS3, ABCA7, GGCT, CYP2C9,
PRSS3, GMDS, APP, CCN3, HSD3B1, CYP3A4, L1CAM, HMGA2, FOLH1, NADK, HERC2, PRODH, VARS1, TFEB, EPHA2, RER1, CDK2AP1, NUTM1, DRD1, IL34, COL18A1, TTC6, AGO2, ANPEP, SLC35G5,
AMH, CTNNBIP1, SGCE, HES5, AGER, THEM4, MEGF6, GRB2, HYLS1, BLMH, CERT1, LAMA5, AGAP2, PTGES, FBN2, LGMN, TG, CHAT, SUFU, CDH13, CRYGD, CASP4, PKP2, ASAH1, DSPP,
PLD2, AKAP13, XRCC3, SRPX2, NAMPT, MSLNL, SELL, PCK2, PLXNC1, GCLM, NCF4, FCER1A, SNRNP40, SACS, RUNX1, DYNLL1, CAPNS1, SCGB1A1, SPPL2B, NPPB, CSF2RA, IL1R2, USP1, RILPL2, MN1,
GPX6, SYTL4, ASPH, HSPA8, KDM1A, LTA, UBR5, ANGPT1, KCNAB2, PRKD1, IFI16, MMUT, COLQ, ITGA9, CST4, CLDN18, PTPRK, DAOA, PRKDC, MCUB, IGLV2-14, IFNL1, PCK1, H4C3, H4C2,
H4C1, H4C6, H4C5, H4C4, H4C12, H4C11, H4C9, H4C8, HEXA, AP1M2, H4C15, H4C14, GC, PDGFRA, RTKN2, CNN2, H4C13, H4C16, CGN, SHC4, GPI, DLX3, TFCP2, AMT, TEK,
LHFPL5, ELOVL3, CRNN, GRHL2, MGAT5, RHOA, MIR31, CILK1, TP53INP1, TTC4, ANO7L1, ROS1, KLK15, HPX, MGRN1, GLE1, MON1A, NLRP1, TNFSF13B, IL7, OXTR, IL5, SH3KBP1, JAML, CHURC1,
ELMO2, OCM2, SLC50A1, SOD3, GH1, INTS11, IGFL1, E2F3, RPS3, GMNN, RPL13, REXO2, CSTB, WDR48, RARRES2, OPN4, LRMDA, KRT80, SPX, FNIP1, ANGPTL4, ANKRD11, PFAS, AP2M1, AMIGO2,
UCN, ZNF704, CDCP2, ECPAS, PMP22, MST1, CTSH, CHIT1, TMA7, CCND2, CELF3, KLRK1, KRTAP3-2, PAM16, DKK4, COG2, PPT1, PADI2, KRT84, FKBP4, PHYH, TPM3, ITGB7, BAZ2A, MAPK11,
TLR8, SULT4A1, SRD5A2, KLRD1, COMP, FOXM1, FHIT, DDB1, SEPTIN4, CHM, MIR146A, FGFR4, ATAD3A, NKX2-1, MAP2, S100P, RPS6KA1, CARTPT, NLN, MAP4, DAO, HEY1, DARS1, KAT5, DRD5,
PERP, SLC25A16, DMD, HYI, HTT, SERINC3, RYR1, ID3, RPS6KA5, GNAT3, SOCS1, DAG1, IGF2-AS, MUC2, RPS6, PRDX2, EN2, LARGE1, ACKR5, SLFN14, NOC2L, TYK2, WT1, CDX2, PTPA,
BEST3, CCR8, NRTN, EFNA5, HSF4, SIRT3, LYPD5, EEF1A1, STX2, FBXW7, ITGB8, CA1, KRTAP1-3, CHRNA5, BCAM, ADAM9, GABRA2, AHNAK, CFTR, UPK3A, PYGL, IVD, TNNT2, RHOB, DDR1,
WEE1, LPO, SH3YL1, AMELY, CDK11A, RARA, GDF15, RHCE, PLET1, GLS, ENG, AIRE, CD46, HOXC8, RD3, DYNC1H1, NRG1, GSDMA, NEXN, ELOVL4, IL15, CREM, KMO, HSD17B6, PTPN3,
DNAJB4, PGK1, NUMA1, NCS1, VPS33A, ELF5, AMELX, FGF8, RRM1, PKN1, ITGB3, ERCC1, AKR1C2, AP2B1, NFE2L1, MDK, PPP6R3, P2RY2, SDHD, PTK6, UBAC1, NRP1, FANCB, MIR137, FABP3,
SNHG28, SNCA, VSIG8, PSORS1C2, NFIB, FBLIM1, CCDC7, SKP2, ANXA8L1, P4HB, KRT36, TMEM51, VEGFC, CFB, JAG2, SGPL1, VEZF1, APOB, SDC4, RHBDL2, EIF2AK3, LIPE, CDCA5, RAG1, MID2,
SIPA1L1, TAMALIN, DLX5, NFAT5, COL1A1, CYP4F8, ROM1, ODF1, PDE4A, CHKA, MAP3K7, NOX1, CDC25A, STAU1, MATN2, SELENOS, MMP26, ELL, CD274, A2ML1, ZKSCAN7, CXCL3, TAF8, LRRC28, MAML1,
APAF1, AMY2A, PGM1, IAPP, TMEM45A, TBX2, GRM3, KRT79, HELLS, MPDZ, NFKB1, CFAP90, BIRC2, AXL, PRNP, TACSTD2, TDG, SCP2, AFDN, SHARPIN, AQP10, APCDD1, USP53, ERN1, TNFRSF11B,
BCL2L11, TAAR6, ABCC1, NSUN2, LAMA2, SERPINA4, ZBTB25, KLK13, CAST, EIF4E, PPY, NOCT, LATS2, KIN, CHUK, F10, PYGB, ACADS, UBN1, BLOC1S3, GLIS1, TSC2, LPAR6, MSN, HYAL1,
CEBPB, HDAC10, BLOC1S4, RPE65, TNFRSF19, ZFHX3, EMP3, MIR184, PRLR, PHF12, TNN, PYGM, MTAP, CGB7, SLC24A4, MAVS, CISH, SKAP2, VNN3P, ADM2, BMP1, PGC, MEFV, PPP2R2A, NID2,
CGB5, RGS2, HEY2, CYP4F22, HOXA1, SPIN3, NALF2, TCHHL1, SSTR1, PLXNA2, YES1, EHF, APOD, CA6, TMSB4X, AKT2, CCSER2, CFAP74, IL16, APOBEC3A, BHLHE22, SOX1, EIF4EBP1, TMPRSS15, LDLRAD4,
RUNX3, HSD11B2, KLRB1, FRS2, PKM, CST3, HNRNPC, FOXA1, FICD, PTPN1, CLEC7A, CASP7, TYMS, PRDM9, VPS39, EPHB3, RCC1, IRF3, MAX, NEUROD1, SPTAN1, CUX1, PARD6A, SACK1D, AQP7,
MPZ, ACOT7, HOXC12, RO60, PTP4A2, BCL11B, XDH, SRSF1, TNFRSF21, PDCL2, ANG, GPR83, CGB3, SMAD5, PLA2G10, CGB8, WAC, FTO, COIL, NUTF2, RGS11, FOXE1, FRMD6, CXCL13, NIPBL,
ACBD4, SUN2, HOXD13, SLC22A14, CRAMP1, DKKL1, NTRK1, PTH1R, COPS2, FADS2, SHMT1, GRIN2B, CXCL14, TBCD, ZYX, CREBBP, CCNE2, BLOC1S6, LDLR, PIN4, CA13, UGT1A1, TREX2, ABCA5, STAB2,
SPSB1, PRG4, TSC22D1, NLRP3, SPTB, ALOX5, COL14A1, KCNJ10, TMPRSS11E, F5, RBFOX3, MEA1, RRP1, ATR, FNIP2, CYP2S1, USP4, CYP11B1, SYMPK, OSTC, MRI1, KRT77, CDCA8, RPH3A, MTDH,
NR3C2, CFI, PROCR, GAL, BAD, CD22, DIABLO, CASK, MMP25, HGFAC, TRIM15, SACK1G, HTR7, TRIM32, TRIM10, MLST8, PF4, HDAC2, PLK1, HSPA9, CYFIP2, NPTXR, TADA2B, KRTAP5-5, KRT78,
UGT1A9, ZFYVE9, ZEB1, CENPS, MYO5C, HTR6, ADGRL4, PHB2, ST7, TLR10, SMN2, SOX8, PARK7, ELOVL5, DNASE2, CARD16, BTAF1, TJP2, MRPL13, C9orf50, WDR20, APPL1, OXT, HMCN1, LDB3,
GSC2, IGFBP2, LY86, HTR3D, RRM2, PNMA1, FDFT1, WNT6, IGLV5-48, LGALS3BP, PSEN2, TRIM16, NPR1, BOLL, LGALS8, GNL1, TYMP, CMC1, NT5E, PPIA, KCNK6, IFNGR1, BMPR1A, HFE, CDC45,
GAS6, SEMA4B, KCNQ1, NFATC1, KIR2DL1, EXPH5, BAK1, CCL4L2, IL4R, STING1, CORIN, FGF3, MREG, FBXL20, LGI3, AGL, GAST, B4GALT6, LINC03124, TBX18, HLA-DRA, RNF25, USP2, NIN, F12,
CDC25C, COX5A, HAVCR1, DHX9, AKR1B1, SLC35G2, TBPL1, FZD3, SPRR2D, AKR1C1, XRCC1, POFUT1, CYB561, EWSR1, BCS1L, CD27, CXCL6, E2F1, SUMF2, S100A1, CLDN3, TRAIP, CCL4L1, FGF18, GYPE,
CIITA, TXNRD3, PLCD3, CALD1, RAB21, PINX1, TGM6, CCDC62, MT2A, CCR10, PDLIM7, ERCC4, PLOD1, GPX7, DHRS9, ALOX12, PSD, PRC1, PRKCZ, MGAT4C, B4GALNT2, ING1, GSS, ADORA2A, CSPG4,
PHIP, PDXK, IL32, WNT7B, CSN2, HTR3E, RARB, FCER1G, TRIM26, VGLL1, BGN, MTERF3, IGFLR1, POLB, PCSK6, SOD1, CYP2E1, PAK1, CSNK2A1, PPA2, SOCS2, TAT, SGK3, SPRY4, HOXB13,
ZNF135, TGM4, ICAM2, NF2, ABCF2, TMPRSS13, FLOT2, NR4A2, SCAI, IFITM2, FAM78A, SLC7A11, SH2D3A, LPA, CAV2, CDON, EPC2, CD2, LDHA, UBE2QL1, CCDC27, TRADD, SERPINE2, RAB30, CAND2,
SERPINB7, C4A, CYP2A6, AQP8, GCHFR, DNAH14, DNAH12, AURKB, COA8, ZMYM2, TRAF6, OR2G3, FBLN2, CALML3, SELENBP1, SLC5A8, NR1H4, MAPK1, RASGRP1, RILP, IL7R, PSCA, IMMT, ZNF77, UGT1A8,
TIAM1, SMN1, PHGDH, IHH, CNFN, CYREN, GJD2, KANK2, CD33, KDM5A, HOXA9, IGLL5, LSM1, UGT1A4, KIF11, KLKB1, NQO2, CCL7, GPR162, MICOS13, CUTA, TNNI3, ANKRD54, YJU2B, MAML2,
KANK1, SLC7A4, FGF9, OGG1, SPIN2A, SPIN2B, TWIST1, PPM1D, RIPK3, SCD, CLIP1, HLA-DQA2, SHF, TXNDC9, FMOD, MUC4, DR1, CD38, TFAP2C, TXNL4B, GRM2, SLC17A7, TRIM29, ADH1B, MTMR10,
OGA, ALDH1A2, IL17RA, LTA4H, ERCC8, PDGFRB, GPR135, OAF, GGA1, CD55, PSAP, FXYD5, MAP2K4, HLA-DRB5, PTK2, PLIN2, CLCA2, SSTR3, AP1S3, MAP3K5, AKR1C3, PPP1R13L, PPBP, OVOL2, DNAH9,
RMDN3, SPAG11B, PRRG4, LRP6, FZD1, A1CF, REN, GSTM2, TRIM36, HLA-DQB3, APOC1, CTSK, HNMT, KNL1, IGFBP5, GNG7, UBIAD1, PARD6B, LTB4R, PDS5B, HRC, NUCLEOLIN, SNN, GRIA2, GZMM,
DRC11, MED22, PTGDR2, CYB5B, MRAP, RASIP1, STK11, TFAM, XYLT2, XYLT1, THPO, SH2B3, ACER1, CD82, GSTO1, PHF1, EPOR, ILKAP, EFNA1, DUT, RUNX2, NUP85, ATP1A1, BMAL1, GIPC1,
RILPL1, MFF, SLC75A1, UGT8, GFPT1, SEMG1, UBD, EVL, PROC, VGLL4, TBC1D10A, CCR1, CELSR1, UGT1A7, RAI1, GRN, AURKAIP1, GUCY2C, NOL9, ACO2, NFRKB, SIRT7, BCL3, NAA80, YWHAB,
NOS1AP, DLK1, VPS13D, DGAT2L6, STAT2, CHIA, SHC2, ABCC8, SETD2, RAB12, UGT1A10, HK1, PSEN1, ALDH1A1, MAP2K1, CYP4F3, RND1, UGT1A5, TRPC6, VIL1, KRT73, WWTR1, RND3, CRB2, BCKDHA,
PCLO, KRTAP19-3, PDLIM4, FLAD1, DSE, PPP1R12B, FBLN5, CD81, PRSS22, ZNF804A, RNF7, SERPING1, SCAND2P, CLASP2, MMP21, CD74, CA8, FOXQ1, DHCR24, ZIC3, ADAR, CLPB, EFNA3, CDAN1, BIRC3

Gene set: epidermis
The outer epithelial layer of the external integument of the animal body that is derived from the embryonic epiblast; specifically: the outer nonsensitive and nonvascular layer of the skin of a vertebrate that overlies the dermis. (BRENDA Tissue and Enzyme Source Ontology, BTO_0000404)
